# KYSE30

Organism: Homo sapiens
Source: Harmonizome dataset CCLE Cell Line Gene Mutation Profiles
Set type: cell line
Association: gene-cell line associations by mutation of gene in cell line
Measurement: gene mutation by hybrid capture sequencing

Genes (120):
CDC42BPA, ADGRG4, RPS6KL1, CEP43, DACH1, AKAP4, PRKCB, MCL1, NEK3, CYLD, DCLK1, ILK, RICTOR, NUP214, NPM1, PRKCA, ETV1, TRPS1, CDK1, PAPPA, TRIM33, PAX3, TNNI3K, ALPK3, HNRNPH1,
NR1H2, TP53, FOXP1, NUP98, HIF1A, STKLD1, PRKDC, MAF, CDC42BPG, ROBO2, TOX3, MYT1, MAP2K1, AKAP12, NFIA, TFPT, ERCC6, CDK18, GRIA3, SMG1, ATP13A5, CCNA1, PAK2, MAML3, STK31,
FLI1, PDGFRB, MYLK, NPRL2, KALRN, PXN, TRIB1, FLNC, HNRNPA2B1, ZNF521, KAT6A, TG, AKT1, PKHD1, FANCG, APC, ASPH, WRN, TTN, MAML1, CSNK1A1L, COL1A1, CARD10, VEGFC, BRD3,
SETDB1, SCYL2, NCOA2, ITPR2, ATP11A, SORL1, CACNB2, MAPK10, FBN2, ALS2, DST, TLE1, HRAS, ALPK2, RECQL4, MGA, MYH1, MARK2, LASP1, CDK11B, P2RX7, PIK3C2B, PCM1, SMARCA4, ERC1,
RASA1, ADAM28, DGKB, MYO18B, EGF, MYH11, ADCK1, CTNNA2, NCAM1, PRKD1, EPHB4, AAK1, VRK3, NFKBIA, NACA, PDE4DIP, CAMKV, MCM3AP-AS1, RUNX1T1, FLNA
